Myodes glareolus: curated Gene Ontology annotations
Source: UniProt-GOA
Evidence codes: IPI physical interaction; ISS sequence or structural similarity

cholesterol metabolic process (biological process, GO:0008203)
- LCAT (Phosphatidylcholine-sterol acyltransferase): involved in, ISS

phosphatidylcholine metabolic process (biological process, GO:0046470)
- LCAT: involved in, ISS

extracellular region (cellular component, GO:0005576)
- LCAT: located in, ISS
- APOC1 (Apolipoprotein C-I): located in, ISS
- APOC2 (Apolipoprotein C-II): located in, ISS

mitochondrial inner membrane (cellular component, GO:0005743)
- MT-CYB (Cytochrome b): located in, ISS

identical protein binding (molecular function, GO:0042802)
- PrP (Major prion protein): enables, IPI with UniProtKB:Q8VHV5 PMID:29335561

phosphatidylcholine-sterol O-acyltransferase activity (molecular function, GO:0004607)
- LCAT: enables, ISS
